her (hermaphrodite)
Drosophila melanogaster, GTRD 18.06

Method: at least one ChIP-seq meta-cluster of the factor in the promoter, -1000 to +100 bp from the transcription start site

Bound genes (173):
Acsf2, Akap200, amon, Anp, Asap, asRNA:CR43257, asRNA:CR45928, Atg18b, baf, Bre1, Brf, brv3, bys, Cadps, CenG1A, Cep97, CG10011, CG10055, CG10747, CG10874, CG11362, CG11596, CG11970, CG12851, CG13398,
CG13698, CG14100, CG15528, CG16972, CG2116, CG2790, CG2991, CG3294, CG32982, CG3437, CG3552, CG4069, CG4364, CG43954, CG5033, CG5056, CG7137, CG7943, CG8036, CG8079, CG8677, CG8924, CG9004, CG9008, CG9147,
Chro, colt, COX7AL2, Cpr, CR33222, crc, cyr, Dab, dj-1beta, Dmtn, Dpit47, Dus2, Dyrk3, E(Pc), eEF2, eIF2Bbeta, eIF6, EMC6, FBgn0015393, FBgn0038421, Fbw5, Fbxl4, fipi, flfl, fwd,
GatA, Glyat, goe, gpp, GstE13, HINT1, HmgZ, Hr96, Hrs, Hs2st, Jasper, jp, kek4, l(1)G0320, lap, Lasp, lncRNA:CR31044, lncRNA:CR42794, lncRNA:CR43958, lncRNA:CR44814, lncRNA:CR46258, MED10, Mef2, MFS10, mge,
Mondo, mRpL23, mRpL41, mRpS23, mRpS26, msn, Nup37, Nup50, Oatp30B, omd, osa, p38b, P5cr, Pal1, PDCD-5, Pdrg1, Pect, ph-p, phtf, Pi4KIIIalpha, Pka-C1, Plc21C, Pmm2, Ppt2, Ptpmeg2,
Pur-alpha, px, Pxt, Pyroxd1, RagA-B, RanGAP, Rbfox1, Reg-5, Rim2, RpL12, RpL32, RpL8, RpS10b, RpS27, RpS28b, RpS4, RpS6, RpS7, Rtnl1, sds22, Sema2a, Sesn, sff, slv, snoRNA:Or-aca2,
snoRNA:Psi28S-2626, snoRNA:Psi28S-3327a, snRNA:U2:34ABb, Snx27, Sry-delta, Ssl1, Stim, sut1, Tdg, TfIIA-S, Tg, TRAM, tRNA:Tyr-GTA-1-7, tRNA:Tyr-GTA-1-8, Tsf2, Tsp97E, Ubc10, Ubc6, Ugalt, ush, Vha68-2, wts, zf30C
